MID2 (Saccharomyces cerevisiae): relations recorded in curated interaction databases

MID2 interacts with CCR4 (BioGRID) [PMID 29158339]; CPT1 (IntAct) [PMID 28183979]; FTH1 (IntAct) [PMID 28183979]; GAS1 (BioGRID) [PMID 21575114]; LSP1 (IntAct/BioGRID) [PMID 18467557]; NAB2 (BioGRID) [PMID 19840948]; RTN2 (IntAct) [PMID 28183979].